Organism: Mus musculus
Source: CellMarker 2.0
Tissue: Lung
Condition: Lung Cancer

Marker genes (4):
- Fcgr1 (Fc receptor, IgG, high affinity I): reported as CD64; experiment (PMID 35145525)
- Itgam (integrin alpha M): experiment (PMID 35145525)
- Mertk (MER proto-oncogene tyrosine kinase): experiment (PMID 35145525)
- Ptprc (protein tyrosine phosphatase receptor type C): experiment (PMID 35145525)

Cell type: Interstitial macrophage, Lung, Lung Cancer
Papers: Picturing of the Lung Tumor Cellular Composition by Multispectral Flow Cytometry. Frontiers in immunology 2022 (PMID 35145525)
